Organism: Mus musculus
Source: MSigDB 2026.2.Mm, GO molecular function

Members (9):
- Dusp10 (dual specificity phosphatase 10)
- Dusp16 (dual specificity phosphatase 16)
- Map2k4 (mitogen-activated protein kinase kinase 4)
- Mapk14 (mitogen-activated protein kinase 14)
- Nfatc1 (nuclear factor of activated T cells, cytoplasmic, calcineurin dependent 1)
- Prkg1 (protein kinase, cGMP-dependent, type I)
- Prmt1 (protein arginine N-methyltransferase 1)
- Spag9 (sperm associated antigen 9)
- Tab1 (TGF-beta activated kinase 1/MAP3K7 binding protein 1)

Gene set: GOMF_MITOGEN_ACTIVATED_PROTEIN_KINASE_P38_BINDING
mitogen-activated protein kinase p38 binding
Exact source: GO:0048273
